Organism: Mus musculus
Source: DIANA-TarBase v9

Targets supported by HITS-CLIP (5):
- Bach2 (BTB and CNC homology, basic leucine zipper transcription factor 2)
- Chst11 (carbohydrate sulfotransferase 11)
- Cul2 (cullin 2)
- Dcun1d4 (defective in cullin neddylation 1 domain containing 4)
- Zfx (zinc finger protein X-linked)

microRNA: mmu-miR-7076-5p
